Organism: Aspergillus nidulans FGSC A4
Source: Gene Ontology annotations
Aspect: molecular function
Evidence codes: IEA electronic annotation

Genes annotated directly: enables, IEA (6):
cdc43, ANIA_04341, ANIA_02002, ANIA_01981, ramB, ANIA_03747

GO term: protein prenyltransferase activity
Catalysis of the covalent addition of an isoprenoid group such as a farnesyl or geranylgeranyl group via thioether linkages to a cysteine residue in a protein.
Identifier: GO:0008318
Parent terms: is a prenyltransferase activity; is a catalytic activity, acting on a protein
Child terms with annotated genes: protein farnesyltransferase activity (2); protein geranylgeranyltransferase activity (5)
